Organism: Homo sapiens
Source: miEAA, GO Annotations indirect mature

microRNAs (319):
hsa-miR-6716-5p hsa-miR-6729-5p hsa-miR-6825-5p hsa-miR-146a-3p hsa-miR-6780a-5p hsa-miR-4534 hsa-let-7c-5p hsa-miR-1324 hsa-let-7b-5p hsa-miR-6878-5p hsa-miR-650 hsa-miR-2276-5p hsa-miR-548ah-3p hsa-miR-3691-5p hsa-miR-7111-3p hsa-miR-30d-5p hsa-miR-6805-3p hsa-miR-552-3p hsa-miR-4683 hsa-miR-338-5p hsa-miR-603 hsa-miR-3143 hsa-miR-92b-3p hsa-miR-1910-3p hsa-miR-1233-5p
hsa-miR-6808-5p hsa-miR-3187-5p hsa-miR-4498 hsa-miR-3183 hsa-miR-196a-5p hsa-miR-4302 hsa-miR-5189-3p hsa-miR-548ae-3p hsa-miR-186-5p hsa-miR-4441 hsa-miR-1909-3p hsa-miR-498-5p hsa-miR-6860 hsa-miR-1287-5p hsa-miR-6780a-3p hsa-miR-423-5p hsa-miR-196a-3p hsa-miR-6861-5p hsa-miR-4716-3p hsa-miR-1914-3p hsa-miR-6778-5p hsa-miR-4271 hsa-miR-601 hsa-miR-6883-5p hsa-miR-6787-3p
hsa-let-7d-5p hsa-miR-374c-5p hsa-miR-20a-5p hsa-miR-7847-3p hsa-miR-299-5p hsa-let-7i-5p hsa-miR-6130 hsa-miR-32-5p hsa-miR-320a-3p hsa-miR-3689d hsa-miR-30c-5p hsa-miR-3191-3p hsa-miR-5589-5p hsa-miR-4656 hsa-miR-5011-3p hsa-miR-374a-5p hsa-miR-199b-5p hsa-miR-7851-3p hsa-miR-98-5p hsa-miR-5197-3p hsa-miR-5586-3p hsa-miR-6830-5p hsa-miR-4793-3p hsa-miR-3689b-3p hsa-miR-6873-3p
hsa-let-7g-5p hsa-miR-7110-3p hsa-miR-486-5p hsa-miR-92a-3p hsa-miR-484 hsa-miR-6892-3p hsa-miR-4451 hsa-miR-374b-5p hsa-miR-4685-3p hsa-miR-4267 hsa-miR-6893-5p hsa-miR-149-3p hsa-miR-19b-3p hsa-miR-3689a-3p hsa-miR-6880-5p hsa-miR-6894-5p hsa-miR-6768-5p hsa-miR-4537 hsa-miR-7106-5p hsa-miR-4752 hsa-miR-6797-5p hsa-miR-331-3p hsa-miR-1249-5p hsa-miR-548aq-3p hsa-miR-4668-5p
hsa-miR-4725-3p hsa-miR-124-3p hsa-miR-4524b-3p hsa-miR-199a-5p hsa-miR-6769b-3p hsa-miR-4666b hsa-miR-3165 hsa-miR-548am-3p hsa-miR-4675 hsa-miR-6754-5p hsa-miR-1238-3p hsa-miR-7154-3p hsa-miR-148a-3p hsa-miR-4723-3p hsa-miR-561-5p hsa-miR-6817-3p hsa-miR-4652-5p hsa-miR-125b-5p hsa-miR-1321 hsa-let-7a-5p hsa-miR-4739 hsa-miR-7113-3p hsa-miR-1207-3p hsa-miR-3620-5p hsa-miR-4325
hsa-miR-93-5p hsa-miR-940 hsa-miR-4486 hsa-miR-4316 hsa-miR-6799-5p hsa-miR-519d-3p hsa-miR-338-3p hsa-miR-6127 hsa-miR-93-3p hsa-miR-3144-5p hsa-miR-6516-5p hsa-miR-6760-5p hsa-miR-6867-3p hsa-miR-4469 hsa-miR-487a-3p hsa-miR-6133 hsa-miR-425-5p hsa-miR-335-5p hsa-miR-3184-5p hsa-miR-4795-5p hsa-miR-6499-3p hsa-miR-363-3p hsa-miR-130b-5p hsa-miR-4310 hsa-miR-4270
hsa-miR-6512-5p hsa-miR-30e-5p hsa-miR-1273h-5p hsa-miR-6852-5p hsa-miR-4516 hsa-miR-9-5p hsa-miR-367-3p hsa-miR-6512-3p hsa-miR-1253 hsa-miR-655-3p hsa-miR-3689c hsa-miR-3612 hsa-miR-6794-5p hsa-miR-455-3p hsa-miR-218-5p hsa-miR-508-5p hsa-miR-4785 hsa-miR-27b-3p hsa-miR-4709-3p hsa-miR-6829-5p hsa-miR-5194 hsa-miR-6129 hsa-miR-4666a-5p hsa-miR-765 hsa-miR-5694
hsa-miR-19a-3p hsa-miR-6131 hsa-miR-105-5p hsa-miR-3130-3p hsa-miR-106b-5p hsa-miR-6742-3p hsa-miR-6779-5p hsa-miR-155-5p hsa-miR-4646-5p hsa-miR-5189-5p hsa-miR-548j-3p hsa-miR-642a-5p hsa-miR-376c-5p hsa-miR-612 hsa-miR-181a-5p hsa-miR-5691 hsa-miR-6845-3p hsa-miR-1587 hsa-miR-369-3p hsa-miR-6881-3p hsa-miR-4458 hsa-miR-4649-5p hsa-miR-3163 hsa-miR-4252 hsa-miR-30b-3p
hsa-miR-7853-5p hsa-miR-3663-5p hsa-miR-7112-5p hsa-miR-6856-5p hsa-miR-548x-3p hsa-miR-6077 hsa-miR-4756-5p hsa-miR-26a-5p hsa-miR-6741-3p hsa-miR-1827 hsa-miR-490-3p hsa-miR-1184 hsa-miR-7157-5p hsa-miR-6722-3p hsa-miR-6786-5p hsa-miR-4327 hsa-miR-16-5p hsa-miR-5692b hsa-miR-548aj-3p hsa-miR-1307-5p hsa-miR-3124-3p hsa-miR-620 hsa-miR-670-3p hsa-miR-154-3p hsa-miR-615-3p
hsa-let-7e-5p hsa-miR-766-5p hsa-miR-25-3p hsa-miR-6720-5p hsa-miR-8071 hsa-miR-5703 hsa-miR-6785-5p hsa-miR-4434 hsa-miR-204-3p hsa-miR-1343-3p hsa-miR-10b-5p hsa-miR-6781-5p hsa-miR-8082 hsa-miR-4763-3p hsa-miR-3927-3p hsa-miR-6744-5p hsa-miR-939-3p hsa-miR-5001-5p hsa-miR-767-5p hsa-miR-1178-3p hsa-miR-6511a-5p hsa-miR-4802-5p hsa-miR-342-3p hsa-miR-152-3p hsa-miR-3202
hsa-miR-7703 hsa-miR-6758-5p hsa-miR-20b-5p hsa-miR-4738-3p hsa-miR-206 hsa-miR-7977 hsa-miR-762 hsa-miR-8485 hsa-miR-3117-5p hsa-miR-6134 hsa-miR-1285-3p hsa-miR-193b-3p hsa-miR-4710 hsa-miR-5692c hsa-miR-26b-5p hsa-miR-4510 hsa-miR-6780b-5p hsa-miR-6851-5p hsa-miR-4753-3p hsa-miR-3911 hsa-miR-6741-5p hsa-miR-6810-5p hsa-miR-1976 hsa-miR-103b hsa-miR-8056
hsa-miR-3166 hsa-miR-4719 hsa-miR-1255a hsa-miR-6849-3p hsa-miR-4314 hsa-miR-4728-5p hsa-miR-766-3p hsa-miR-3135b hsa-miR-1226-3p hsa-miR-27a-3p hsa-miR-543 hsa-miR-6783-3p hsa-miR-4741 hsa-miR-30b-5p hsa-miR-1-3p hsa-miR-378g hsa-miR-4695-5p hsa-miR-6828-5p hsa-miR-5002-3p hsa-miR-4287 hsa-miR-1207-5p hsa-miR-3192-5p hsa-miR-661 hsa-miR-4717-3p hsa-miR-202-3p
hsa-miR-493-3p hsa-miR-6734-5p hsa-miR-6831-5p hsa-miR-486-3p hsa-miR-503-3p hsa-miR-7156-3p hsa-miR-17-5p hsa-miR-1255b-5p hsa-miR-4500 hsa-miR-4492 hsa-miR-511-5p hsa-miR-6885-3p hsa-miR-376b-5p hsa-miR-4789-3p hsa-let-7f-5p hsa-miR-1270 hsa-miR-222-3p hsa-miR-30a-5p hsa-miR-214-3p

microRNA set: semaphorin receptor complex (GO:0002116)
